UU-T01
Homo sapiens, Probes & Drugs

Targets (4):
- CDH1 (cadherin 1): biochemical pActivity 4.0
- CTNNB1 (catenin beta 1): biochemical pActivity 5.46
- TCF4 (transcription factor 4): biochemical pActivity 5.5
- TCF7L2 (transcription factor 7 like 2): biochemical pActivity 5.46
